Organism: Homo sapiens
Source: Harmonizome dataset GO Biological Process Annotations 2023
Set type: biological process
Association: gene-biological process associations from curated gene annotations
Measurement: association by literature curation

Genes (13):
- CCM2 (CCM2 scaffold protein)
- CD34 (CD34 molecule)
- EDF1 (endothelial differentiation related factor 1)
- FSTL1 (follistatin like 1)
- JAG1 (jagged canonical Notch ligand 1)
- KDM6B (lysine demethylase 6B)
- KDR (kinase insert domain receptor)
- KRIT1 (KRIT1 ankyrin repeat containing)
- MESP1 (mesoderm posterior bHLH transcription factor 1)
- PDCD10 (programmed cell death 10)
- PECAM1 (platelet and endothelial cell adhesion molecule 1)
- SCUBE1 (signal peptide, CUB domain and EGF like domain containing 1)
- SETSIP (SET like protein)

Gene list: endothelium development
The process whose specific outcome is the progression of an endothelium over time, from its formation to the mature structure. Endothelium refers to the layer of cells lining blood vessels, lymphatics, the heart, and serous cavities, and is derived from bone marrow or mesoderm. Corneal endothelium is a special case, derived from neural crest cells. (Gene Ontology, GO_0003158)
Link: http://amigo.geneontology.org/amigo/term/GO_0003158
